Transcription factor: PBX2 (PBX homeobox 2)
Species: Homo sapiens
Database: ChEA3 tissue library, adipose
Content: genes co-expressed with the factor in samples of this tissue

Co-expressed genes (300):
NXF1, CDK5RAP3, RGL2, STX16, GABBR1, ATF6B, CRTC2, PXN, STAT6, VASH1, AP1G2, SLC44A2, CCNL2, PHC1, MLLT6, RP11-949J7.8, TTLL3, CLK2, CPSF7, KAT2A, MSL1, APBB3, BTN2A1, NLRP1, VAMP1,
CHKB, TTC31, BTN3A1, CSNK1D, SH2B1, RBM6, RXRB, PTPN18, LPCAT4, ABTB1, INTS3, SLC35E2B, RASGRP2, MAN2A2, VPS52, SLC25A29, HDAC7, LY6G5B, PPT2, NSUN5P1, ALS2CL, JMJD7-PLA2G4B, USP21, GDPD3, HNRNPUL2,
TMEM198B, PHF1, ACIN1, ZNF251, ZNF862, CTDSP2, PLD2, CDK9, CENPT, SF1, HOXB3, INO80E, PLCG1, PEAR1, MBD6, MBD1, ARHGAP27, TMUB2, SEC31B, TMEM109, TAF1C, SSBP3, FUS, ATG16L2, SNRNP70,
STING1, GDI1, BRD2, TAP2, HLA-E, PRR14, MDC1, GOLGA8A, LCAT, ACCS, TSPAN9, DCST2, ARAP3, RAPGEF3, CBX7, LENG8, HDAC6, GORASP1, HNRNPH3, SUN1, MSH5-SAPCD1, MTMR9LP, EGFL8, STRADA, ZNF76,
LPAR2, POU6F1, FAM229A, TRAF1, PILRB, NDRG2, MT-ND4, CAMTA2, PAN2, ITFG2, ESAM, RIPK3, TBC1D17, NEIL1, PYGO2, RP4-800G7.2, GNB1, IKBKB, PCED1B, RP11-1212A22.4, TIE1, GGA3, MFNG, ARHGEF15, GRK5,
DENND4B, ERCC3, MT-ND2, AKAP17A, FAM193B, ARHGEF1, RP5-966M1.6, CRAMP1, MYO15B, SRRT, CAPN11, AHSA2P, DDX42, ZNF384, CALCOCO1, RBM5, CTDSP1, FLOT2, BTNL9, SUGP2, AGAP6, TRIB2, TNFRSF14, ADCY4, UBA7,
MAPK3, TSPYL2, PRICKLE4, RSRP1, FOXO4, ZMIZ2, RAB5B, VPS39, RP13-104F24.1, ANO1, TMEM74B, CSAD, GLYR1, COG1, LMBR1L, TEPSIN, DTX3, DCAF5, NRBP2, TPP1, KDM2A, FHIP1B, NOTCH4, FAM156A, TMEM178A,
ARRDC2, MT-ATP6, PRPF38B, PCBP1, ZNF211, TRIP10, ENGASE, PBXIP1, CWC25, ZNF316, CD34, SLC6A1, GPRC5B, SPNS3, RP11-927P21.5, CIDEB, CDK11A, SYVN1, IDS, SEC14L1, ZNF276, PNN, KCTD13, WAS, TBCD,
LHFPL6, BMF, PRKD2, ATAT1, ARGLU1, GSTM2, TNPO2, PLCB2, FLOT1, S1PR1, RNF44, CD300LG, DMAP1, GNL1, WASH2P, SLC26A10P, PCED1A, EHBP1L1, MT-CO1, TSSK3, GPIHBP1, WDTC1, HLA-F, AC006449.1, AC006449.2,
PLVAP, OTUD5, CDK11B, AC255361.1, SF3A1, PRPF3, DCAF8, ARHGEF25, LUC7L3, NEURL1B, ST6GAL1, GGA2, PPIL2, RP11-96C23.11, TSPAN18, ZNF692, FHIP2B, SCARF1, TRIM26, SCN4B, MT-CYB, NPIPA1, GOLGA8B, BAZ2A, SORBS3,
NPIPB11, IFFO1, HECTD3, BET1L, TAL1, DENND1C, TUBG2, NPIPB3, PABPN1, ZDHHC18, RAC1, ASLP1, PKN3, GIPC3, VIPR1, KHNYN, AGAP4, ARHGAP17, BTN3A3, CDK10, C20orf96, LSM14A, SH3GLB2, ACSS1, ABLIM3,
TMEM63A, GIGYF1, MTMR11, AIF1L, GPSM3, COLQ, CCM2L, GUCY1B1, CIRBP, DIPK2B, MAN2C1, TTYH2, WASH6P, LIMS2, GJA4, SP2, PROCA1, NBEAL2, SEPTIN4, EZH1, GNAI2, HSF4, AC093162.5, GUCA1B, BGLAP
